Organism: Homo sapiens
Source: miEAA, GO Annotations indirect mature

microRNAs (251):
hsa-let-7a-5p, hsa-let-7b-5p, hsa-let-7c-5p, hsa-let-7d-5p, hsa-let-7e-5p, hsa-let-7f-5p, hsa-let-7g-5p, hsa-let-7i-5p, hsa-miR-106a-5p, hsa-miR-106b-5p, hsa-miR-1202, hsa-miR-1207-5p, hsa-miR-1229-3p, hsa-miR-122b-3p, hsa-miR-124-3p, hsa-miR-125b-1-3p, hsa-miR-1260a, hsa-miR-1260b, hsa-miR-1293, hsa-miR-1297, hsa-miR-1302, hsa-miR-130a-3p, hsa-miR-130b-3p, hsa-miR-132-3p, hsa-miR-1324,
hsa-miR-142-5p, hsa-miR-144-3p, hsa-miR-148a-3p, hsa-miR-148a-5p, hsa-miR-148b-3p, hsa-miR-149-3p, hsa-miR-152-3p, hsa-miR-153-3p, hsa-miR-15a-5p, hsa-miR-15b-5p, hsa-miR-16-5p, hsa-miR-17-5p, hsa-miR-183-5p, hsa-miR-184, hsa-miR-188-3p, hsa-miR-192-5p, hsa-miR-193b-3p, hsa-miR-193b-5p, hsa-miR-194-5p, hsa-miR-195-5p, hsa-miR-202-3p, hsa-miR-203a-3p, hsa-miR-204-3p, hsa-miR-205-5p, hsa-miR-208a-5p,
hsa-miR-208b-5p, hsa-miR-20a-5p, hsa-miR-20b-5p, hsa-miR-21-3p, hsa-miR-210-5p, hsa-miR-211-3p, hsa-miR-212-3p, hsa-miR-215-5p, hsa-miR-221-5p, hsa-miR-222-5p, hsa-miR-224-5p, hsa-miR-24-3p, hsa-miR-2467-3p, hsa-miR-26a-5p, hsa-miR-26b-5p, hsa-miR-301a-3p, hsa-miR-301b-3p, hsa-miR-302a-5p, hsa-miR-30a-5p, hsa-miR-30e-3p, hsa-miR-31-5p, hsa-miR-3150b-3p, hsa-miR-3151-5p, hsa-miR-3154, hsa-miR-3156-3p,
hsa-miR-3166, hsa-miR-3170, hsa-miR-3199, hsa-miR-328-3p, hsa-miR-328-5p, hsa-miR-335-5p, hsa-miR-33a-5p, hsa-miR-33b-5p, hsa-miR-34a-5p, hsa-miR-34c-5p, hsa-miR-3616-3p, hsa-miR-363-5p, hsa-miR-3650, hsa-miR-3663-5p, hsa-miR-3666, hsa-miR-3678-3p, hsa-miR-3680-3p, hsa-miR-3680-5p, hsa-miR-374b-3p, hsa-miR-382-5p, hsa-miR-383-3p, hsa-miR-383-5p, hsa-miR-3972, hsa-miR-409-3p, hsa-miR-421,
hsa-miR-424-5p, hsa-miR-4251, hsa-miR-4295, hsa-miR-4298, hsa-miR-4302, hsa-miR-4311, hsa-miR-4434, hsa-miR-4436b-3p, hsa-miR-4446-3p, hsa-miR-4447, hsa-miR-4458, hsa-miR-4463, hsa-miR-4465, hsa-miR-4472, hsa-miR-4477a, hsa-miR-448, hsa-miR-4483, hsa-miR-4492, hsa-miR-4494, hsa-miR-4498, hsa-miR-449a, hsa-miR-449b-5p, hsa-miR-4500, hsa-miR-4514, hsa-miR-4516,
hsa-miR-4524a-5p, hsa-miR-4524b-3p, hsa-miR-4524b-5p, hsa-miR-454-3p, hsa-miR-4632-5p, hsa-miR-4639-5p, hsa-miR-4646-5p, hsa-miR-4692, hsa-miR-4697-3p, hsa-miR-4719, hsa-miR-4722-5p, hsa-miR-4728-5p, hsa-miR-4740-5p, hsa-miR-4743-5p, hsa-miR-4747-5p, hsa-miR-4749-3p, hsa-miR-4755-3p, hsa-miR-4763-3p, hsa-miR-4775, hsa-miR-4784, hsa-miR-4798-3p, hsa-miR-4802-3p, hsa-miR-484, hsa-miR-485-3p, hsa-miR-490-3p,
hsa-miR-491-5p, hsa-miR-495-3p, hsa-miR-495-5p, hsa-miR-497-5p, hsa-miR-498-5p, hsa-miR-5001-5p, hsa-miR-5006-5p, hsa-miR-500a-5p, hsa-miR-503-5p, hsa-miR-505-3p, hsa-miR-506-5p, hsa-miR-5196-5p, hsa-miR-519a-3p, hsa-miR-519b-3p, hsa-miR-519c-3p, hsa-miR-519d-3p, hsa-miR-520g-3p, hsa-miR-520h, hsa-miR-526b-3p, hsa-miR-539-3p, hsa-miR-539-5p, hsa-miR-548ae-3p, hsa-miR-548ah-3p, hsa-miR-548aj-3p, hsa-miR-548aj-5p,
hsa-miR-548am-3p, hsa-miR-548aq-3p, hsa-miR-548at-5p, hsa-miR-548au-3p, hsa-miR-548f-5p, hsa-miR-548g-5p, hsa-miR-548j-3p, hsa-miR-548p, hsa-miR-548x-3p, hsa-miR-548x-5p, hsa-miR-5590-3p, hsa-miR-561-3p, hsa-miR-5680, hsa-miR-5688, hsa-miR-5692a, hsa-miR-5697, hsa-miR-5703, hsa-miR-582-3p, hsa-miR-582-5p, hsa-miR-590-3p, hsa-miR-615-3p, hsa-miR-6165, hsa-miR-624-3p, hsa-miR-625-5p, hsa-miR-637,
hsa-miR-646, hsa-miR-6501-5p, hsa-miR-656-5p, hsa-miR-661, hsa-miR-6733-3p, hsa-miR-6735-5p, hsa-miR-6742-3p, hsa-miR-6742-5p, hsa-miR-6745, hsa-miR-6755-3p, hsa-miR-6756-5p, hsa-miR-6766-5p, hsa-miR-6770-5p, hsa-miR-6776-5p, hsa-miR-6784-5p, hsa-miR-6785-5p, hsa-miR-6795-5p, hsa-miR-6796-5p, hsa-miR-6808-5p, hsa-miR-6838-5p, hsa-miR-6855-5p, hsa-miR-6857-3p, hsa-miR-6868-5p, hsa-miR-6871-5p, hsa-miR-6879-5p,
hsa-miR-6883-5p, hsa-miR-6885-5p, hsa-miR-6887-5p, hsa-miR-6893-5p, hsa-miR-6894-5p, hsa-miR-7-1-3p, hsa-miR-7-2-3p, hsa-miR-7109-3p, hsa-miR-7109-5p, hsa-miR-7152-3p, hsa-miR-7154-3p, hsa-miR-7159-5p, hsa-miR-759, hsa-miR-762, hsa-miR-765, hsa-miR-766-5p, hsa-miR-7843-5p, hsa-miR-7847-3p, hsa-miR-8052, hsa-miR-8073, hsa-miR-892c-5p, hsa-miR-93-5p, hsa-miR-940, hsa-miR-942-3p, hsa-miR-95-5p,
hsa-miR-98-5p

microRNA set: negative regulation of protein processing (GO:0010955)
